Set: CSNK1D
Species: Homo sapiens
Database: Harmonizome dataset Pathway Commons Protein-Protein Interactions
Description: casein kinase 1, delta. This gene is a member of the casein kinase I (CKI) gene family whose members have been implicated in the control of cytoplasmic and nuclear processes, including DNA replication and repair. The encoded protein may also be involved in the regulation of apoptosis, circadian rhythm, microtubule dynamics, chromosome segregation, and p53-mediated effects on growth. The encoded protein is highly similar to the mouse and rat CK1 delta homologs. Three transcript variants encoding different isoforms have been found for this gene. [provided by RefSeq, Feb 2014] (NCBI Entrez Gene Database, 1453)
Link: http://www.ncbi.nlm.nih.gov/gene/1453
Set type: interacting protein
Association: protein-protein associations from low-throughput or high-throughput protein-protein interaction data
Measurement: association by data aggregation

Genes (924):
AAK1, AASDHPPT, ABI1, ABL1, ABL2, ABR, ACACA, ACAP2, ACOX3, ACSF2, ACTB, ACTN4, ACVR1, ACVR1B, ACVR2B, ADAM22, ADAM28, ADCK1, ADGRV1, ADK, ADRM1, AFF4, AGK, AHCYL1, AHCYL2,
AHRR, AIMP2, AJUBA, AKAP9, ALDOA, ALPK3, ANAPC5, ANAPC7, ANKFY1, ANP32A, ANXA2, ANXA6, ANXA9, AP1S1, AP2A1, AP2A2, AP2B1, AP2M1, AP3B1, AP3D1, AP3M1, AP3S1, APC, APP, APPL2,
ARAF, ARAP3, ARCN1, ARF6, ARFGAP1, ARFGEF1, ARFGEF2, ARFRP1, ARHGAP1, ARHGAP17, ARHGAP18, ARHGAP21, ARHGAP8, ARHGEF1, ARHGEF10L, ARHGEF17, ARHGEF2, ARHGEF26, ARHGEF7, ARL15, ARL2, ARL5A, ARL6IP1, ARL8B, ARR3,
ARRB1, ARRB2, ATAD3B, ATF2, ATG13, ATG3, ATM, ATP5F1A, ATP5F1B, ATP5F1C, ATP6V0C, ATP6V1A, ATP6V1B2, ATP6V1C2, ATP6V1D, ATP6V1E1, ATP6V1H, ATR, ATXN2L, AURKA, AURKB, AXIN1, AZI2, BACE1, BACH1,
BAIAP2, BANF1, BBS9, BCAP31, BIN1, BLK, BLOC1S1, BLOC1S2, BLOC1S4, BMAL1, BMP2K, BMPR1A, BNIP1, BRAF, BRD3, BRD4, BTK, BUB3, BYSL, C1orf116, C2CD5, CAB39, CAD, CALM1, CALR,
CAMK2A, CAMK2B, CAMK2D, CAMK2G, CAMKK2, CAMSAP2, CAMSAP3, CASK, CCDC77, CCNA1, CCNH, CCNT1, CCT6A, CDC14A, CDC23, CDC37, CDC42, CDC42BPB, CDC42BPG, CDC42EP1, CDC42SE2, CDH1, CDIPT, CDK1, CDK11A,
CDK11B, CDK12, CDK13, CDK17, CDK2, CDK3, CDK5, CDK7, CDK9, CELF1, CELF2, CHD8, CHEK1, CHMP6, CHP1, CIB1, CISD2, CKAP4, CKAP5, CLASP2, CLCN7, CLK1, CLN5, CLNS1A, CLOCK,
CLPB, CLTA, COG3, COG4, COG5, COPB1, COPB2, COPE, COPZ1, COQ8A, CPLX1, CPSF7, CRAMP1, CREB1, CROCC, CRY1, CSK, CSNK1A1, CSNK1A1L, CSNK1E, CSNK1G1, CSNK1G2, CSNK1G3, CSNK2A1, CSNK2A2,
CSNK2B, CTNNA1, CTNNB1, CTSA, CTTN, CUL2, CUX1, DACT1, DBN1, DBNDD2, DBR1, DCAF7, DCK, DCTN2, DCTPP1, DDR1, DGKA, DGKQ, DHX8, DIAPH1, DIAPH3, DNAJA2, DNM1L, DOCK1, DOCK5,
DOCK9, DOK1, DOK2, DOP1B, DTNBP1, DUSP3, DVL1, DVL2, DVL3, DYNC1I2, DYNC1LI1, DYNC1LI2, DYNLL1, DYNLL2, DYNLRB1, DYRK1A, ECSIT, EGFR, EHD1, EHD4, EIF2AK1, EIF2AK4, EIF3E, EIF3J, EIF4G2,
ELAVL1, ELMO3, ELOB, ENKD1, EPB41L2, EPB41L5, EPHA2, EPHA5, EPHA7, EPHB1, EPHB2, EPHB3, EPHB4, EPM2AIP1, ERBB3, ERBIN, ERGIC1, ERGIC2, ERI2, ERLIN2, EXOC1, EXOC2, EXOC3, EXOC4, EXOC5,
EXOC6, EXOC7, EXOC8, EXPH5, FAM110B, FAM110C, FAM199X, FARP2, FER, FERMT1, FES, FGD3, FGD4, FGFR1, FGR, FHL1, FIG4, FLII, FLNA, FNBP1L, FOXO1, FRG1, FRYL, FYN, FYTTD1,
G3BP1, GADD45GIP1, GAK, GALC, GAPVD1, GBA1, GBF1, GDI2, GFPT1, GIPC1, GJA1, GLDC, GLI2, GLRX3, GM2A, GNA11, GNAQ, GOLGA7, GOLIM4, GOLPH3, GOLPH3L, GOLT1B, GOPC, GOSR1, GOSR2,
GPRC5A, GRAMD1A, GRIA4, GRTP1, GSK3A, GSK3B, GTPBP1, H1-4, HAUS1, HAUS3, HAX1, HBS1L, HCK, HERC1, HGS, HIF1A, HIP1, HIP1R, HIPK1, HIRA, HLA-B, HLTF, HMMR, HNRNPA2B1, HNRNPF,
HNRNPH1, HNRNPU, HNRNPUL1, HOOK1, HOOK2, HRNR, HSD17B4, HSP90AA1, HSP90AB1, HSPA1B, HSPB1, HTT, IGF1R, ILF2, ILK, INPPL1, INSR, IPO9, IQCB1, IQGAP3, IRAK1, IRF9, IRS1, IRS4, IST1,
ITGB4, ITPK1, JAK1, JAK2, JPT2, KDR, KHDRBS1, KIF11, KIF5B, KIR3DL1, KIT, KLC1, KLC2, KLC4, KLF5, KLHDC3, KLHL40, KNTC1, LAGE3, LAMP1, LAMP2, LAMTOR3, LANCL1, LARS1, LEMD3,
LIMD1, LIMK1, LIMK2, LIN7C, LRBA, LRCH1, LRRFIP2, LSG1, LSM14A, LYN, MAD2L1, MAGOH, MAP1S, MAP2, MAP2K2, MAP2K3, MAP2K4, MAP3K1, MAP3K11, MAP3K2, MAP3K3, MAP3K4, MAP4K2, MAP4K5, MAPK1,
MAPK13, MAPK14, MAPK15, MAPK3, MAPK6, MAPK8, MAPK9, MAPKAPK2, MAPT, MARK1, MARK2, MARK3, MARK4, MATR3, MCC, MCM2, MDM2, MELK, MFN2, MLLT1, MNAT1, MOB1B, MON2, MOSPD2, MSH6,
MTA2, MTCH1, MTOR, MTSS1, MVB12A, MVP, MYBBP1A, MYH2, MYO6, MYOF, MZT2A, MZT2B, NAAA, NAGLU, NAPA, NAPG, NARF, NCAPG, NCK2, NCKAP1, NCOA3, NCSTN, NEDD1, NEDD4, NEK11,
NEK6, NEK9, NEU1, NF1, NF2, NFATC2, NHERF2, NIBAN2, NKIRAS2, NLK, NOL8, NQO2, NRAS, NSF, NTRK1, NUDC, OBSL1, OGT, OPA1, OSBP, OSBPL11, OSBPL3, OSBPL8, OTUD4, OXSR1,
PABPC1, PACSIN2, PAK4, PCID2, PCM1, PCMTD2, PCTP, PCYOX1, PDCD4, PDCD7, PDE4A, PDHA1, PDPK1, PDS5A, PDS5B, PDZD8, PER1, PER2, PER3, PGAM5, PHF5A, PHKG2, PHLDA2, PHLDA3, PI4KA,
PICK1, PIK3C2A, PIK3R1, PIK3R4, PIMREG, PIP4K2C, PITPNA, PITPNM1, PJA1, PKMYT1, PKN1, PKN3, PLA2G4A, PLEC, PLEK2, PLEKHA1, PLEKHF2, PLIN3, PLK1, PLK4, PMF1, PML, PPIH, PPM1A, PPM1B,
PPP1CA, PPP1R12A, PPP1R14A, PPP2R1B, PPP2R2A, PPP2R2D, PPP5C, PPP6R3, PPT1, PRDX4, PRKAA1, PRKAA2, PRKAB1, PRKAB2, PRKAG1, PRKAG2, PRKAR1A, PRKAR2A, PRKCA, PRKCB, PRKCD, PRKCG, PRKCI, PRKCQ, PRKD2,
PRKDC, PRMT5, PRPF3, PSAP, PSEN1, PSEN2, PSPC1, PTBP1, PTBP2, PTBP3, PTK2, PTK2B, PTP4A1, PTPN1, PTPN14, PTPN18, PTPN6, PTPN9, PUF60, PUM1, PYCR3, RAB11FIP5, RAB13, RAB18, RAB1A,
RAB1B, RAB20, RAB21, RAB25, RAB2A, RAB35, RAB3GAP2, RAB43, RAB5A, RAB5B, RAB7A, RAB8A, RAB9A, RABL2A, RAC1, RALA, RALB, RALY, RANBP1, RANGAP1, RAP1A, RAP1GDS1, RAP2B, RASAL2, RB1,
RB1CC1, RBM14, RBM4, RBMS1, RBX1, REPS1, RHEB, RHOA, RHOF, RHOG, RHOT1, RHOT2, RIC8A, RIN1, RINT1, RIPK2, RMND1, RNF20, RNF40, RNPC3, ROCK1, ROCK2, RPL3, RPL4, RPS6KA1,
RPS6KA2, RPS6KA3, RPS6KA4, RPS6KA5, RPS6KA6, RRAS, RRAS2, RRP36, RSU1, RUFY1, SACK1A, SACK1B, SACK1D, SACK1G, SACK1H, SACM1L, SACS, SAG, SAV1, SCAMP1, SCAMP2, SCAMP3, SCAMP4, SCARB2, SCFD2,
SCN3A, SCYL1, SDF4, SEC13, SEC16A, SEC22B, SEC23B, SEC31A, SEC61A1, SEC61B, SEC61G, SEL1L, SELENBP1, SEPTIN10, SEPTIN11, SEPTIN2, SEPTIN7, SEPTIN8, SEPTIN9, SETX, SF3A1, SF3B1, SF3B2, SFN, SFT2D2,
SGK1, SGK3, SH2D3A, SH3BP1, SH3GL2, SH3GLB1, SH3GLB2, SHC1, SHD, SIGMAR1, SIK2, SIK3, SKI, SKIL, SKP1, SLC25A12, SLC25A3, SLC25A5, SLC25A6, SLC30A9, SLK, SMAD2, SMAD3, SMAD4, SMC1A,
SMC3, SMC4, SMURF2, SNAP23, SNAP29, SNAPIN, SNCA, SNF8, SNRNP48, SNTB2, SNW1, SNX1, SNX12, SNX13, SNX14, SNX15, SNX17, SNX2, SNX22, SNX24, SNX27, SNX3, SNX4, SNX5, SNX6,
SNX7, SNX8, SNX9, SPC25, SPEG, SQOR, SRC, SRRM1, SRRM2, SSB, SSBP3, STAM, STARD7, STAT1, STAT3, STAT5A, STAT5B, STAT6, STEAP3, STIP1, STK16, STK3, STK38, STK39, STOML2,
STOX2, STX12, STX17, STX18, STX3, STX4, STX5, STX7, STXBP2, STXBP3, SUGP2, SUPT16H, SYK, SYNJ2BP, TAF15, TAGLN2, TANK, TAOK1, TAOK3, TAP1, TAP2, TARDBP, TBC1D1, TBC1D10B, TBC1D15,
TBC1D17, TBC1D4, TBC1D9B, TBK1, TBKBP1, TCF20, TCP1, TEC, TELO2, TENT4A, TESK2, TEX15, TGFBR1, TGFBRAP1, TJP2, TLN1, TM9SF1, TMED1, TMEM33, TMEM94, TMTC2, TMX1, TNFAIP8, TNFRSF14, TNIK,
TNK1, TNK2, TP53, TRAPPC3, TRAPPC4, TRAPPC5, TRIM21, TRIM28, TRIM33, TSC1, TSG101, TTC19, TTI1, TTN, TUBA1B, TUBGCP2, TXLNA, TYK2, U2AF2, UBC, UHRF1, ULK2, ULK3, UNC45A, UNC93B1,
UPF1, URGCP, USE1, USO1, USP16, USP34, USP7, USP9X, USP9Y, VAC14, VAMP3, VAPA, VAPB, VASP, VAV2, VIPAS39, VPS11, VPS13B, VPS16, VPS18, VPS25, VPS26A, VPS28, VPS29, VPS33A,
VPS33B, VPS35, VPS36, VPS37B, VPS39, VPS45, VPS51, VPS52, VRK1, VTA1, WASH2P, WASHC4, WASHC5, WDFY1, WDFY3, WDR26, WDR5, WDR6, WEE1, WLS, WRNIP1, WWP2, XIRP1, XPC, XPO4,
XPO7, XPOT, XRCC5, XRCC6, YAP1, YES1, YIF1A, YKT6, YTHDF2, YWHAB, YWHAE, YWHAG, YWHAH, YWHAQ, YWHAZ, YY1, ZDHHC17, ZFPL1, ZFYVE9, ZMAT5, ZNF618, ZSWIM8, ZW10, ZWILCH
